Organism: Homo sapiens
Source: DGIdb

Targets (12):
- ALDH1A1 (aldehyde dehydrogenase 1 family member A1): DTC
- APEX1 (apurinic/apyrimidinic endodeoxyribonuclease 1): DTC
- CBX1 (chromobox 1): DTC
- EHMT2 (euchromatic histone lysine methyltransferase 2): DTC
- FEN1 (flap structure-specific endonuclease 1): DTC
- HPGD (15-hydroxyprostaglandin dehydrogenase): DTC
- KDM4E (lysine demethylase 4E): DTC
- MAPT (microtubule associated protein tau): DTC
- MPHOSPH8 (M-phase phosphoprotein 8): DTC
- POLB (DNA polymerase beta): DTC
- RECQL (RecQ like helicase): DTC
- RGS4 (regulator of G protein signaling 4): DTC

Compound: METHYLDOPA (RACEMIC)
